Structure: ventral ectodermal ridge
Species: Mus musculus
Database: Alliance of Genome Resources curated wild-type expression
Identifier: EMAPA:36491
Parent terms: part of tail bud; part of tail surface ectoderm
Aspect: anatomical structure

Genes expressed here (9):
- Cdh1 (cadherin 1): (TS16, immunohistochemistry) PMID:18003744; (TS17, immunohistochemistry) PMID:18003744; 1 more
- Dlx5 (distal-less homeobox 5): (TS17, RNA in situ) PMID:30889190; (TS15, RNA in situ) PMID:30889190
- Fgf8 (fibroblast growth factor 8): (TS14, RNA in situ) PMID:27453501
- Nkx1-2 (NK1 homeobox 2): (TS14, RNA in situ) PMID:27453501
- Smad1 (SMAD family member 1): (TS16, immunohistochemistry) PMID:18003744
- Smad5 (SMAD family member 5): (TS16, immunohistochemistry) PMID:18003744
- Smad9 (SMAD family member 9): (TS16, immunohistochemistry) PMID:18003744
- Snai1 (snail family zinc finger 1): (TS16, RNA in situ) PMID:18003744
- T (brachyury, T-box transcription factor T): (TS14, RNA in situ) PMID:27453501
